PC(15:0/20:1(11Z))
Homo sapiens, Harmonizome dataset HMDB Metabolites of Enzymes

Link: http://www.hmdb.ca/metabolites/HMDB07945
Set type: metabolite
Association: protein-metabolite associations by manual literature curation
Measurement: association by literature curation

Genes (77):
- PITPNB (phosphatidylinositol transfer protein beta)
- PLSCR2 (phospholipid scramblase 2)
- ATP8B1 (ATPase phospholipid transporting 8B1)
- SCGB1A1 (secretoglobin family 1A member 1)
- CHPT1 (choline phosphotransferase 1)
- PLA2G2C (phospholipase A2 group IIC)
- PLSCR4 (phospholipid scramblase 4)
- LRAT (lecithin retinol acyltransferase)
- PLA2G4A (phospholipase A2 group IVA)
- ARFGAP1 (ARF GTPase activating protein 1)
- PLD4 (phospholipase D family member 4)
- ATP10B (ATPase phospholipid transporting 10B (putative))
- PLA2G2E (phospholipase A2 group IIE)
- PITPNA (phosphatidylinositol transfer protein alpha)
- PTDSS1 (phosphatidylserine synthase 1)
- PEBP1 (phosphatidylethanolamine binding protein 1)
- PLA2G5 (phospholipase A2 group V)
- PLA2G4B (phospholipase A2 group IVB)
- ATP9A (ATPase phospholipid transporting 9A)
- SGMS2 (sphingomyelin synthase 2)
- PLD3 (phospholipase D family member 3)
- PLD6 (phospholipase D family member 6)
- PLA2G4D (phospholipase A2 group IVD)
- PLA2G3 (phospholipase A2 group III)
- PLB1 (phospholipase B1)
- ATP8A2 (ATPase phospholipid transporting 8A2)
- PLA2G2D (phospholipase A2 group IID)
- BDH1 (3-hydroxybutyrate dehydrogenase 1)
- ATP10A (ATPase phospholipid transporting 10A (putative))
- LPCAT2 (lysophosphatidylcholine acyltransferase 2)
- PLA2G12A (phospholipase A2 group XIIA)
- CEPT1 (choline/ethanolamine phosphotransferase 1)
- PLTP (phospholipid transfer protein)
- LCAT (lecithin-cholesterol acyltransferase)
- PCYT1A (phosphate cytidylyltransferase 1A, choline)
- SGMS1 (sphingomyelin synthase 1)
- PLD1 (phospholipase D1)
- LYPLA2 (lysophospholipase 2)
- PITPNM1 (phosphatidylinositol transfer protein membrane associated 1)
- CLC (Charcot-Leyden crystal galectin)
- ATP11C (ATPase phospholipid transporting 11C (ATP11C blood group))
- ABCB4 (ATP binding cassette subfamily B member 4)
- LPCAT1 (lysophosphatidylcholine acyltransferase 1)
- CHKA (choline kinase alpha)
- ATP8A1 (ATPase phospholipid transporting 8A1)
- PLA2G4C (phospholipase A2 group IVC)
- PLA2G15 (phospholipase A2 group XV)
- PNPLA6 (patatin like domain 6, lysophospholipase)
- PLSCR1 (phospholipid scramblase 1)
- PITPNM2 (phosphatidylinositol transfer protein membrane associated 2)
- PLCD3 (phospholipase C delta 3)
- ATP11B (ATPase phospholipid transporting 11B (putative))
- PLA2G4E (phospholipase A2 group IVE)
- PLA2G1B (phospholipase A2 group IB)
- APOA5 (apolipoprotein A5)
- ATP11A (ATPase phospholipid transporting 11A)
- ATP8B3 (ATPase phospholipid transporting 8B3)
- PCYT1B (phosphate cytidylyltransferase 1B, choline)
- PLA2G6 (phospholipase A2 group VI)
- PEMT (phosphatidylethanolamine N-methyltransferase)
- ATP10D (ATPase phospholipid transporting 10D (putative))
- LPCAT3 (lysophosphatidylcholine acyltransferase 3)
- ATP8B2 (ATPase phospholipid transporting 8B2)
- PLD2 (phospholipase D2)
- PLA2G10 (phospholipase A2 group X)
- PEBP4 (phosphatidylethanolamine binding protein 4)
- PLSCR5 (phospholipid scramblase family member 5)
- ATP8B4 (ATPase phospholipid transporting 8B4 (putative))
- PCTP (phosphatidylcholine transfer protein)
- MOGAT2 (monoacylglycerol O-acyltransferase 2)
- PLSCR3 (phospholipid scramblase 3)
- LYPLA1 (lysophospholipase 1)
- PLA2G2A (phospholipase A2 group IIA)
- PLA2G12B (phospholipase A2 group XIIB)
- PLA2G2F (phospholipase A2 group IIF)
- PITPNM3 (PITPNM family member 3)
- PLA2G4F (phospholipase A2 group IVF)
